Experiment (factor, PMID, method, cell type, species): TFAP2A 17053090 CHIPCHIP MCF7 HUMAN
Species: Homo sapiens
Database: ChEA3, literature ChIP-seq library
Content: genes bound by the factor in one published ChIP-seq study

Putative targets (1809):
CEP295, C1QTNF6, PELI2, KRT2, CCNL2, EFS, OR11H4, RPL38, ZNHIT3, ZP1, SRRM2, BLOC1S6, USH1C, FBLN5, PANK2, CPNE1, IMP3, TIMP3, CMTM2, CCL17, TSC22D3, ESCO1, SLC37A2, SF3A1, GAS6,
TXNDC11, CMAS, ZNF18, ALG10, RASL11A, OR4C15, SLITRK5, NAP1L2, MEIS2, OTUD5, OR2AT4, CLDN2, EIF4ENIF1, ABCG1, ZFP36L1, SUOX, CHM, ZNF562, FGD6, CRYBB3, PRKY, ZNF229, ARHGAP17, RTN3, ATP6V0C,
TYROBP, RNF34, RASL10B, HMGB3, OR3A3, ZBTB44, MEG3, EDNRB, DNAH9, L3MBTL4, FARSA, KRTAP13-1, NTRK3, WNK4, KRT7, MTA1, CPAMD8, SPC24, RPL21, CDH4, KARS1, OR5AU1, MLYCD, POU2F2, FTH1,
TMED2, ASIC2, HSBP1, ANKRD40, SCAMP5, BDKRB2, SEMA6D, MAGEA9, SLC39A11, AKAP3, VPS4B, PIP4K2C, NRTN, LRRC4C, SYTL2, ZNRF3, SLC12A6, GPC4, LHB, KIF22, ZNF236, MRTFB, RMDN3, POLR2L, MTNR1B,
CNOT12, SLC3A2, DNHD1, SLC13A5, PTPRA, NHERF1, CCDC43, OR5AK2, MSRB3, ZNF331, GOSR2, RNF157, TEAD4, PLEKHG4, NAV2, PTTG1IP, DUSP9, ZNF528, PTPRM, CYSLTR1, MYH9, DCPS, GPRASP1, B3GNT3, BTK,
CTDSPL2, OR10G3, KLK7, MED16, ADGRD1, L3MBTL1, MCAM, SLC16A13, MCM3AP, EXD1, NXPH3, VASP, ARL11, PRKAB1, TRA, ELK1, YIPF6, ZNF136, DLGAP5, RP2, CHRDL1, SPIRE1, ALX4, CACNA1C, ROBO3,
NOS1, SLC6A15, ZNF641, SV2B, ZNF587, CDK11B, MID1IP1, VPS33A, SPMAP2, KAT5, P2RX2, CD82, PKNOX2, GRAMD1A, OSBPL1A, BEST2, IL4I1, MUC15, PPY2P, FCHSD2, ZNF341, MYCBP2, IL13RA2, TMPRSS5, HBB,
SOX6, HM13, NKX2-1, GVINP1, TRAF6, CLEC7A, GIPC1, GGA1, CDKN1C, GANAB, MMP8, TSPAN3, TNMD, SLC67A1-AS, SLC25A1, ADGRE5, CGB3, PPP2R1B, WNT9B, AATF, DNAAF1, TCEAL4, RNF152, OR8H2, KIR2DS4,
GEMIN4, SLC38A5, ARMC7, AGAP2, EPB41L3, PDE1B, CD2BP2, ARHGAP35, ZFHX3, DIAPH3, NRXN2, ESPL1, PHLDB1, ARHGAP9, FREM2, ACSM1, RASGRP4, SPAG7, SLC38A1, MRPL51, CHEK2, DDX28, MAP3K12, ATXN7L3, NXF2,
APLN, CAMTA2, TM2D3, PRB3, ASB16, OR1S1, OR8G5, SLC38A4, GRB2, NAGPA, MEX3B, SLC24A3, C1QTNF5, GJC1, MLLT6, ST13, MXRA5, TRIM47, ARX, IFI30, ATP2B3, GPR108, CEBPA, ARR3, SERF2,
DDX47, COX8A, CEBPE, OR5M11, WARS1, GDPD2, RBX1, SIGLEC9, HS6ST3, PPP1R16B, CYP4F3, MYH3, ADM, NPAS4, TAF1D, NUMA1, SLC16A2, SCFD1, AMIGO2, CAMKK2, PRR12, APOL3, CHD6, WNT11, KRT85,
SAFB, KIAA0753, PPP1R12A, SNUPN, BRD1, NXF4, PCGF2, LIPC, ZNF597, SIX6, CDCA5, EEF2K, CORO1C, GNGT2, ATP9A, RIN3, CNMD, KRTAP13-3, CLIC2, ZNF135, SYMPK, PLEKHB1, PCYT1B, NXF3, ZNF532,
PPP6R1, MIPEP, KLK4, RSAD1, PC, ANAPC7, NOP56, APP, SLC39A3, RFX4, OR8D2, MGA, NETO2, GABRG3, FERMT2, ARHGEF6, RCVRN, DNAJC5, ABCB9, ZNF423, DNAH2, KRTAP4-8, CATSPER2, ALG9, GPR139,
DHODH, LEO1, LTBP3, MFAP4, NDUFAF1, MBD1, SLC24A4, RAD51, USP51, LIMK2, GART, HTR3A, PCDH20, SNX5, SHF, NLGN4X, PPP1CC, PSMC3, BBS4, PER1, POLR2A, TTC7B, RENBP, OR1E2, CECR2,
RRM1, SAMD14, NUMBL, OR1S2, NLGN3, EPB41L1, HOXB3, ADCYAP1, ATP5MC2, PACSIN3, NPAT, RTL5, RPS16, RDH13, DNAJC7, DACH2, WBP11, BRWD1, PEX16, LGALS2, CIAO2B, KRTAP5-11, ATXN3, RRAGB, CFAP251,
OPCML, PSMD12, APOA1, SRSF1, TMEM102, TNNI3, RPL27A, ZNF133, KCTD10, CHID1, MAB21L1, HPS4, DLEU7, PPP2R3B, SLN, PIP4K2B, TGIF2LX, IGLC2, P2RY4, KMT2B, PLEKHA7, MARK3, CD226, PIEZO1, HMBS,
ZDHHC15, CYB5R3, MYO7A, STARD13, KIR2DL3, JOSD1, BRD4, WFDC5, LMAN1L, TRAV20, GRPR, WT1, EIF2AK4, TLR8, SNAP29, RBBP6, RHBDL3, VPS13C, FRMD6, IL1RAPL2, OR52A4P, SF3B2, GNPTAB, SRMS, OR10A4,
CHRDL2, CYTH4, LGALS4, KRT8, MBNL2, GMFG, MIP, MYH14, OR8B12, MUC2, RAB43, ZNF286A, ITGBL1, PLEKHH1, SMAD4, MYO15A, NRIP2, RAB3IL1, LACRT, PKM, PTPRS, RAC3, MMP27, CSNK2A1, CIDEB,
PACSIN2, TTC19, SLC39A2, TMX4, NUP160, PRPSAP1, TOMM40, TM9SF1, PPFIBP1, LBP, ALDH3B1, NR4A1, GSTT2, SCGB1A1, TCL1B, AP3S2, PARP16, EMP1, TBC1D2B, PLD2, TMED8, PDE4C, UXT, IQSEC2, PCDH11X,
HIRIP3, RBM39, ELF5, LNX2, NPEPL1, RPS19, SNAP25, SH2D3A, FARP1, PTPRB, PPP5C, PCSK6, HYOU1, MS4A4A, KRTAP9-4, HORMAD2, FBF1, MYADM, SSRP1, SAT1, AJUBA, ADORA2A, OR6T1, TUBA8, JUP,
KIF18A, OR3A4P, OSBP2, BOD1L2, AKAP14, ZNF177, CDK16, KCNE1, PROCR, OR8B8, XAB2, OTOP3, CCDC34, CBLL2, DNAH17, COG1, TRMT1, SLC22A11, VDR, DNAJC14, CSTF3, ATF7IP, SCPEP1, FAR1, SYP,
PRND, APOL1, SBNO1, MINDY2, SYNE2, MICAL2, ABCD2, SYNGR1, NAB2, GRN, ZNF416, TMEM100, GPR50, TLCD1, STIP1, MAGEA1, GRAP2, SLC6A2, SAMD4A, RGMA, PIR, GNAO1, GIT2, SIPA1, MAPK4,
ZNF581, EPS15L1, GTF2H3, SMARCE1, CLPB, ALPK3, USP22, CARD14, CABP5, NR1D1, PPP1R12C, MRPL12, FHOD3, DIABLO, VTN, HOXC8, WNK1, ZNF83, DGAT2, MMAB, GATA6, KIF26A, LPAR4, ZCCHC2, NCF4,
OR4C16, DHRS7, OR4X1, ADORA2B, IL18BP, TRPC5, SMARCD2, EYA2, IMPA2, HOXB5, CD276, PNMA3, FUS, DOCK9, VPS36, ETFB, NLE1, CSTL1, ICE2, HTATSF1, KIRREL3, EI24, FLYWCH1, MTCP1, BPIFC,
CTPS2, LGALS13, ZBTB21, HOXC9, CCL1, RPS17, ZCCHC14, DEAF1, ITGB7, KRT18, GREM1, DHX8, COA4, DNAJA3, ATP9B, GOLM2, APBA3, DDX55, DGCR8, FRMPD4, ALDH6A1, MBNL3, PICALM, TGM2, EPN3,
DTX3, TRO, DVL2, OR51L1, XRRA1, USPL1, IL1RAPL1, ARFRP1, TMPRSS3, POLD3, AXL, ZMYM3, CDC6, HNRNPL, NFIX, ITPR2, KDELR3, CDKN1B, ATP5MG, GPM6B, CBY1, PLCD3, POFUT2, TBX22, RPS27L,
EGLN2, DHX35, MLLT1, ADRA1D, GMEB2, LINGO1, ZNF471, SSTR1, TP53BP1, TAF4, ARHGAP4, OR51G1, BCAR1, IGHG3, LAT, CA12, KSR1, DDB1, FASN, CCL2, MCF2L, MRPL39, ANP32A, ADAMTSL3, PIM2,
FAT3, NFE2, VPS16, ANKFY1, CYP27B1, TSSK4, A2ML1, MOAP1, ATN1, GLP2R, ATXN2, GABRQ, CORO6, MYO1C, RBMS2, AMPD3, CBL, IL10RB, OR51B5, SPOP, CRTC1, HSD11B2, LDOC1, EIF2S2, BHLHE41,
MICAL3, CLIC6, PPP6R3, DHX34, ATXN10, DNAI2, CHORDC1, SLC17A6, GGT7, SERPIND1, ANKRD11, CD63, LRP1, PTPRR, ALX1, GPR119, CPNE8, ACAA2, MPPED2, BAZ2A, ACTR5, OR2D2, IGSF22, RAB3D, KMT5B,
FBXO46, DDX11, CELF4, PHF8, SAMD10, MICU2, KCNC2, KNL1, ABCG4, PROKR2, KRTAP3-1, GADD45B, SIDT2, COG4, RAG1, POLE, BCR, SEZ6, UBOX5, DENR, KRTAP4-2, OR7E18P, GPRC5C, KCNH5, SEC23A,
GCOM1, CYP4F8, TECR, LRRK1, PIM3, OR51B4, DLG2, FKBP1A, RNF169, RSF1, EEF2KMT, EMC8, CCNE1, NDRG4, ZPR1, TRIM3, SPATA19, DUT, NTN4, ZNF667, CHRNE, CAPN6, HIPK3, HTR2A, UVRAG,
MUC16, PHAF1, CCT2, ASF1B, TIMM22, COL5A3, LYSMD2, HNRNPUL1, OR8A1, KRT9, MC3R, MAP2K1, TEX2, ZSCAN2, SAFB2, KDM2A, PPP2R5E, OR2D3, FOXJ1, OR1A2, GAPDH, PJA1, OR8B3, TSKU, CDH5,
SOX5, ZNF185, DLG4, DNAJA4, EIF4A1, MYH7, SMYD4, ZNHIT2, HCCS, LARGE1, LAMA3, UFD1, TFDP1, MUC6, SUGT1, VPS35, CACNG3, SUGP2, SDK2, CLUL1, BOLA2, HDAC5, CHD3, TLN2, NXPE4,
VAMP7, OR4A47, PHB2, SLC7A9, IDH3B, HEPHL1, FOXC2, SLC6A13, ARHGAP20, SLC9A8, PFDN5, AACS, PITPNB, BMF, TPM1, MCTP2, PCSK7, MYO18A, FAM156A, CEP164, RPL17, SLC24A5, KRTAP10-3, EIF4G2, KLHDC4,
VAMP1, DYNC1LI2, CCDC88C, RNASE9, TIGD3, LMO3, EXOSC6, RARA, OR4D1, RNF135, OR52K1, OR5L2, NPC1, KATNAL2, GPRC5A, ABCA6, SNX19, ZNF668, ZNF23, EML2, CDR2L, CLPP, GRWD1, EFL1, TMEM88,
SENP1, IKZF4, NDP, KIF21A, USP43, CTR9, PSMD10, RPL18A, ARFGAP1, OR51D1, CSRP3, GPRC5D, UBL5, MBTPS1, ADPGK, HSD17B12, TTC17, FMNL1, SNAI1, CBX2, TNRC6C, KLHL28, ANO1, NOD2, USP14,
CST9, MARK2, PCDH17, CMKLR1, ZNF24, PARP6, GAL, CSNK1G2, RTN2, SUZ12P1, TPCN2, RNASE11, DAPK2, WDR59, MIA2, PFKFB1, PPP1R13L, FUNDC2, MYH10, SAXO6, DPEP2, NCLN, KAT2A, ITGB4, CFAP53,
VKORC1, BET1L, TRPM1, RDH16, CNOT1, MSN, ZNF140, GDF5, TRMT5, NR1H3, OR5A1, NEFH, CHST14, STK24, RANBP10, ZNF446, OSBP, NFATC2, RNF111, ACAD10, FCAR, MTUS2, PAX6, MYOCD, RABL2B,
GALC, PRICKLE3, SNRNP70, ASB9, COX8C, IQCN, PIN4, CCT8, HEPH, OR4N2, ZNF385A, PEX26, ZFHX2, TCEAL9, EIF3C, OR4B1, SPECC1, KPNA3, TMED6, CDH11, THRA, EPN1, POLDIP2, VWA5A, IKZF3,
MAPK7, DUSP14, ESYT1, ADAMTS18, CDCA3, PITPNM1, KCTD1, SINHCAF, PSMC4, MRTFA, KLF8, PPP2R5C, SSH1, TMC6, KRTAP6-3, PEX5, ASXL3, SLTM, COLEC12, DSCR9, COX11, OR52E8, MED12, SLC9A7, PDE9A,
PRMT3, ACKR5, CCNQ, ARPC3, BPIFA1, CXCR3, USP11, HIRA, RCBTB1, CENPI, LGI4, CACNG2, CNOT3, MAGEL2, DNAJC3, GIT1, MYO18B, SLC35E3, ALDOA, PLEKHG3, SNRPB2, PRR4, SERPINB2, CARS1, IRF9,
COPE, PIGA, ST3GAL4, OR52M1, DDT, NECAB2, OR4D10, SNAI3, ACSBG2, RARG, GIPC3, HOXB2, PATZ1, FAM76B, RAD51D, ARMCX6, PMFBP1, HDAC6, CCL11, ERH, LETMD1, OR51G2, PTS, CHST4, CHD4,
NTN3, OR8H1, CLEC4A, SS18, IGF1, PLCB2, NPC2, KCNAB3, ACOT9, METRNL, ITGA2B, OLFM2, SSH2, THAP12, SPSB2, FLII, ASB12, ELMO3, OR4D6, MYF5, HERC1, NSF, CEACAM5, FADS1, TFF2,
GUCY2F, YARS2, NEDD4L, MT1X, KDM6B, KRABD4, OLFML1, KRT23, RTN4RL2, MED24, ZNF444, MAP1LC3B, KRT35, DGKZ, MAGEC3, EPYC, NUP37, HYDIN, SCO2, NALCN, RAB22A, CES5A, TUB, DHRS1, AKAP13,
DCAKD, SELPLG, TSPAN16, CHMP1B, CASP12, SIRPB2, CRTC3, MYBBP1A, GAS7, KRTAP5-6, NXN, PHC1, SLC25A6, GPT2, MC5R, PKD1L3, ATRN, MYH2, NCOR2, RIPOR1, DNAH10, PPP1R1B, NFYB, TIMM50, ESR2,
SLITRK4, CHMP4B, OR52B2, HAGH, BDNF, ARHGAP23, CFL1, OR9I1, BTBD7, PSMD3, OR51M1, MAGEB2, EED, PDZRN4, EEF2, MTHFD1, ALDH1L2, TGIF2, PLXNC1, UBALD1, UBE2O, ELANE, SDC4, SLC43A2, TSPYL2,
KLF1, ZNF609, SCML1, NTAN1, AKTIP, MS4A2, GNG2, FBXO34, CLN3, LRRC57, PDCD5, SIAH1, TSR1, SLC43A1, ZNF563, DET1, WDR44, KCNQ1, CEP83, NPFF, ACTR10, GSS, STT3A, CDKN3, PAPOLA,
CRY2, TSHZ3, CBLN2, CHMP2A, ELF1, TAFA5, ST3GAL2, STAB2, PA2G4, OR56A3, UACA, KIR2DL1, TNS2, OR8I2, GABRE, TAGLN, NUP88, RNF121, PLP1, OR51I1, PNKP, MRO, PLCG1, TM4SF5, WSB1,
ASCC2, HIGD1B, DHH, LPXN, HOMEZ, ANKRD27, UNC13D, GALNS, FBXW10, CFL2, GNS, CXCR5, ANKRD10, ITGA11, TMED1, MTRF1, MAP3K15, HNF4A, SLC10A2, CDR1, INPPL1, TEAD2, RPL23, CPNE2, GRIK5,
GOLGA3, PHF12, HEBP1, ESRP2, ZNF350, KLK5, CYLD, SLC25A11, CAVIN1, SLX4, OLFM4, ZSCAN18, RAB6A, TBX5, SLC15A4, OR5B3, SREBF2, TCP11L2, BCL9L, FBXO31, DHPS, EXOSC5, BCOR, CTRL, SLC14A2,
DCUN1D3, RNF6, TNP2, SIGLEC10, SGTA, CNOT2, OR6A2, OR6S1, TULP3, DONSON, RAB38, IGLV6-57, SLC35A2, ITGB3, RBM4B, CLK3, ARHGEF17, OR8B2, BTBD3, FGF16, MRPL17, TAS2R14, ATP8B4, NUAK1, OR10G8,
WFDC9, SRGAP1, IL2RG, TOP3A, ITSN1, GALNT8, TNFSF13B, ABCA7, CRX, GGA2, SLC4A8, POLR3E, FBXO33, CALM1, PHKG2, ZMAT1, VPS26C, TUBB6, HOXB6, HOXC10, CLASRP, EFNB1, TSFM, NAGLU, RTN4R,
UBL4A, TAS2R13, UBXN6, PAPLN, RSL1D1, TSHZ2, IL16, TIMM8B, SERPINB13, TECTA, TMCC3, EXOC5, IGFBP4, GALNT18, STAC3, LIG3, TIMM17B, TCL6, KRT28, ZNF565, LOXHD1, OR5D14, MMP28, HASPIN, NCAM1,
SF3B3, ARAF, CBR3, SLC39A13, NAPA, KMT5C, KLK2, AHSP, MAGEE1, RPL36AL, LHFPL1, ABTB2, RCE1, BACE1, TOMM34, ZNF106, ARL17A, SFI1, RBM14, ONECUT2, CA5B, CEP152, ABHD3, ITGA7, DYNC1H1,
DNAH3, FBXL20, NTS, H19, KRT14, RHOF, ZNF19, JPH2, CNGB1, RPL26, CKB, KRT34, ACAT1, CABLES1, YES1, KEAP1, AOC2, PDHA1, YPEL4, ARF3, TRPV1, TEX13B, MALT1, PKIG, POC1B,
RNASE4, CAPN3, CRLF2, ARRB1, KLHL1, ZNF41, CHD8, LRIG3, SCN2B, FOXP3, DERL3, NXF1, LDHAL6B, RABGGTA, C3, DPF3, ZNF582, CDK8, MT2A, ADGRG4, ACOX1, NECAP1, OR5AS1, GFAP, ANKRD12,
ZNF287, PTOV1, TANC2, MID1, TLR5, DDX23, CHSY1, ERC1, MBP, RFPL1, CLDN14, AP1G1, TRIM48, MNAT1, ARFGAP2, SMARCA1, HES7, PIAS2, VSIG4, LTBP2, SLC38A2, PYM1, TMED3, CD59, SGK2,
LSR, DCX, WNT5B, ELAC1, PTPN11, DDI1, SERPINA3, GRIA4, PRG2, SPRY3, PPIP5K1, OSGEP, POU6F1, MON1B, USP35, STX5, ZNF268, SERPING1, MTMR4, GPRASP2, VTI1B, ADAT1, PANX1, IFT140, OGT,
PRSS21, CBX8, PDS5B, OSBPL2, CTCFL, CDH20, SLC39A6, TAF10, CWC25, LENG9, KIF23, MTA2, ABCC4, TWF1, OR52N1, GSDMB, ACTR6, GNAZ, KCNJ1, ZNF559, KRT3, MRC2, IRF4, ZNF574, MAP2K6,
RIT2, DCTN2, INPP5J, TMEM63C, CCDC38, SMPD3, SPO11, SCYL1, ZZEF1, MED13L, NRGN, STRN4, PRH1, PTDSS2, TMEM11, PDZD11, MYOM1, ASCL2, YBX3, SCARF1, MCTS1, ZNF585B, FGF14, ADCY6, ZNF132,
TTYH2, UCHL3, PRIMA1, IL13RA1, GATA1, SPATA8, SCYL2, ARHGAP11A, SCN1B, FXYD6, CD320, BRCA1, CHMP4A, ZNF500, ITGA3, COQ8B, STK4, FNBP4, ARRDC4, ZNF419, LMO1, MSL3, EIF3L, NOSIP, RNF128,
ZNF516, GATAD2A, TENM4, RAB8A, TRIM68, TMEM255A, ALYREF, TOB2, GNB1L, IL31, MC2R, CX3CL1, ZNF384, TK2, OR4C3, RECQL, PTGIR, PCNA, FGFR1OP2, KRT10, SNX33, ADAMTS10, KCNN1, ATP13A1, TMC5,
SBF2, GK, CCNT1, ZNF337, GCNT3, NOP2, ADRM1, WFDC1, ZBTB16, ZBTB32, MFAP1, DAZAP1, INTS6L, PFN1, TOP2A, TRIM65, OR52K3P, COL4A1, POLA1, LMTK1, DCUN1D2, AP2A2, OR6M1, ISL2, DSC2,
CACNA2D4, SLC1A2, CEBPG, NLRP1, SYT9, KDM4D, KRTAP4-4, AQP9, SYT16, TUFM, RUNX1, PIP4P1, APBB1, FMR1, TNFRSF19, SNAPC1, GPR84, OR4C13, MYO5B, OR4X2, XPO4, RLBP1, SKA2, STX10, ZNF536,
MGP, DPP8, SNX12, ZNF75D, FLNA, GSPT2, OR1E1, TUBG2, MPP1, ARL6IP1, PRKCG, OR5F1, MB, LTBP4, WAS, GLA, SIK1, STARD6, OR52K2, BCO2, ETS1, GABRA5, TGM5, SYT1, PCDH8,
CIDEA, DYRK1A, MLXIP, INO80, ZNF592, TBCD, ZNF875, CDC27, OR4D5, CDC25B, UQCRC2, TMEM25, COG8, PMP22, ZNF335, SNU13, ANKRD29, FANCI, MED31, PCNX1, HDAC7, ADGRG2, TNNT1, MOCOS, CRYBA1,
RNF138, CDRT4, DENND5A, CRIPTO3, MEFV, RAPGEF3, OR7G2, EPOR, PLCB4, TNFRSF1A, GRP, UBE2S, CETN2, RYR1, DAPK3, TMCO5A, PIK3R2, OR8U3, CRLF3, NF2, SACS, SLC6A4, DEPDC5, SLC35H1, RFX1,
PLCZ1, DUOX1, DENND2B, GNAS, DTNA, KRT19, RAB27B, WNT10B, RELT, DPP9, NDRG3, GCGR, MC4R, SCN8A, HOXC12, OR5B17, SH3BGRL, FGF13, ART5, ZNF566, MAGEB3, SEPHS2, VPS18, ATP11C, NOS2,
SPAG9, DAAM1, OR2C1, COL18A1, RRP8, DDX17, COL4A2, WDHD1, AHNAK, RIN1, ISOC2, MAF, IRAK1, ARHGAP6, ZNF546, HPRT1, DYNLL1, RPL3, METTL16, CDH22, GPR101, ALDH1A2, AMOTL1, COL1A1, AURKC,
CCKBR, CCL16, SORD, RPA4, GALNT1, ENOX2, CYP46A1, CTDNEP1, KRTAP5-1, DDHD1, ANO8, PELP1, CCNB3, IPO5, DLG3, KLRK1, BRS3, DDX39A, TTC8, SNURF, FLCN, CTSC, MYL9, BSCL2, INTS2,
KRT15, SEH1L, OR7C2, RCOR1, ZNRD2, RHEBL1, SNAPC5, SCNN1B, SPANXB1, GREB1L, PSMC6, PLEKHG6, ZNF551, WDR18, ZNF420, CYP1A1, GAS2L3, JAM3, GCN1, WNK3, FBXO7, CNTNAP4, OR1D4, BDKRB1, IGHG1,
WEE1, PMEL, SERTAD3, NEDD4, VSIG2, STK38L, UNC119, HNRNPM, NOX5, ALOXE3, IRAG2, HDDC3, CYB5A, EIF6, CCDC33, RPL41, SMOX, PNPO, OR51F2, OR6C3, CSNK1E, ZNF48, DUOX2, WWP2, TGDS,
ARHGEF9, SPATA13, LHX5, TRIM66, DHRS7B, HNRNPUL2, ADAMTS20, DRP2, SLC35C1
